Relations of Homo sapiens STAU1 in MSigDB transcription factor motif sets, through Pathway Commons

STAU1 has its expression controlled by ESR1; ESRRA; HAND1; LMO2; MEF2A; POU6F1; RORA; RUNX1.